ZC4H2 (Homo sapiens): relations recorded in curated interaction databases

ZC4H2 interacts with AGGF1 (IntAct/BioGRID) [PMID 26186194, 28514442, 33961781]; ANGPT4 (BioGRID) [PMID 33961781]; ATP4B (IntAct/BioGRID) [PMID 32296183]; CMIP (IntAct/BioGRID) [PMID 32296183]; COLEC12 (IntAct/BioGRID) [PMID 28514442, 33961781]; DDX39A (BioGRID) [PMID 32393512]; DGCR6 (BioGRID) [PMID 24722188]; DIDO1 (BioGRID) [PMID 33961781]; ELOB (BioGRID) [PMID 31253590]; FAM161B (IntAct/BioGRID) [PMID 32296183]; FMR1 (IntAct) [PMID 31413325]; GCC1 (IntAct/BioGRID) [PMID 32296183]; GEM (IntAct/BioGRID) [PMID 32296183]; GTF2IRD1 (IntAct/BioGRID) [PMID 26275350]; HMG20A (IntAct/BioGRID) [PMID 28514442, 33961781]; HNRNPL (BioGRID) [PMID 28611215]; HOOK3 (IntAct/BioGRID) [PMID 26186194, 28514442, 33961781]; HOXB5 (IntAct/BioGRID) [PMID 32296183]; KRT37 (BioGRID) [PMID 33961781]; KRT38 (BioGRID) [PMID 33961781]; KRT75 (BioGRID) [PMID 33961781]; KXD1 (IntAct/BioGRID/HPRD) [PMID 16189514, 33961781]; MECOM (BioGRID) [PMID 23858473]; PARS2 (BioGRID) [PMID 33961781]; PIK3R1 (IntAct) [PMID 17474147].
ZC4H2 interacts with PLEKHN1 (IntAct/BioGRID) [PMID 32296183]; PMF1 (IntAct/BioGRID) [PMID 28514442, 33961781]; PRPH (IntAct/BioGRID) [PMID 32296183]; RLIM (BioGRID) [PMID 35040952]; RNF151 (IntAct/BioGRID) [PMID 32296183]; RNF220 (IntAct/BioGRID) [PMID 26186194, 28514442, 33961781]; SLC25A31 (BioGRID) [PMID 33961781]; SORBS3 (IntAct/BioGRID) [PMID 25416956]; SYCE1 (BioGRID) [PMID 33961781]; TMEM214 (BioGRID) [PMID 33961781]; TRIM14 (BioGRID) [PMID 29053956]; VAMP3 (BioGRID) [PMID 33961781]; ZNF223 (IntAct/BioGRID) [PMID 25416956, 31515488]; ZNF250 (IntAct/BioGRID) [PMID 21516116, 25416956, 32296183]; ZNF408 (IntAct/BioGRID) [PMID 32296183]; ZNF490 (IntAct/BioGRID) [PMID 25416956, 31515488, 32296183]; ZNF524 (IntAct/BioGRID) [PMID 25416956]; ZNF669 (IntAct/BioGRID) [PMID 32296183]; ZNF688 (BioGRID) [PMID 26871637]; ZNF76 (IntAct/BioGRID) [PMID 32296183]; ZNF785 (BioGRID) [PMID 26871637].